Gene list: Mucin type O-glycan biosynthesis
Species: Caenorhabditis elegans
Database: WormEnrichr library KEGG 2019
Set type: genes taking part in a curated pathway

Genes (11):
- gly-7 (Polypeptide N-acetylgalactosaminyltransferase;Protein-UDP acetylgalactosaminyltransferase 7;putative N-acetylgalactosaminyltransferase 7)
- gly-16 (GLYcosylation related)
- gly-15 (Beta-1,3-galactosyl-O-glycosyl-glycoprotein beta-1,6-N-acetylglucosaminyltransferase 3)
- gly-3 (Polypeptide N-acetylgalactosaminyltransferase 3)
- gly-10 (Putative polypeptide N-acetylgalactosaminyltransferase 10;polypeptide N-acetylgalactosaminyltransferase)
- gly-6 (Ricin B lectin domain-containing protein;putative N-acetylgalactosaminyltransferase 6)
- gly-5 (Polypeptide N-acetylgalactosaminyltransferase 5)
- C38H2.2 (Glycoprotein-N-acetylgalactosamine 3-beta-galactosyltransferase 1)
- gly-4 (Glycosyltransferase 2-like domain-containing protein;Polypeptide N-acetylgalactosaminyltransferase 4)
- gly-9 (putative N-acetylgalactosaminyltransferase 9)
- gly-11 (Putative polypeptide N-acetylgalactosaminyltransferase 11)
